Organism: Mus musculus
Source: miEAA, miRBase Seed family mature

microRNAs (1):
- mmu-miR-215-3p

microRNA set: CUGUCAU
